Organism: Mus musculus
Source: DIANA-TarBase v9

Targets supported by HITS-CLIP (5):
- Ahnak (AHNAK nucleoprotein)
- Cryab (crystallin, alpha B)
- Pnisr (PNN interacting serine/arginine-rich)
- Tnfrsf1b (tumor necrosis factor receptor superfamily, member 1b)
- Vps54 (VPS54 GARP complex subunit)

microRNA: mmu-miR-6939-5p
